# NOTCH2 (notch receptor 2)

Organism: Homo sapiens
Source: RegNetwork

Targets (33):
- JAG1 (jagged canonical Notch ligand 1)
- MAML3 (mastermind like transcriptional coactivator 3)
- NUMBL (NUMB like endocytic adaptor protein)
- PSEN1 (presenilin 1)
- RBPJ (recombination signal binding protein for immunoglobulin kappa J region)
- DLL3 (delta like canonical Notch ligand 3)
- DLL4 (delta like canonical Notch ligand 4)
- CNTN1 (contactin 1)
- MFNG (MFNG O-fucosylpeptide 3-beta-N-acetylglucosaminyltransferase)
- NUMB (NUMB endocytic adaptor protein)
- DVL1 (dishevelled segment polarity protein 1)
- ADAM17 (ADAM metallopeptidase domain 17)
- LFNG (LFNG O-fucosylpeptide 3-beta-N-acetylglucosaminyltransferase)
- RFNG (RFNG O-fucosylpeptide 3-beta-N-acetylglucosaminyltransferase)
- JAG2 (jagged canonical Notch ligand 2)
- PSENEN (presenilin enhancer, gamma-secretase subunit)
- DVL3 (dishevelled segment polarity protein 3)
- DTX2 (deltex E3 ubiquitin ligase 2)
- NCSTN (nicastrin)
- DTX4 (deltex E3 ubiquitin ligase 4)
- MAML2 (mastermind like transcriptional coactivator 2)
- SMAD1 (SMAD family member 1)
- APH1A (aph-1A gamma-secretase subunit)
- DLL1 (delta like canonical Notch ligand 1)
- PSEN2 (presenilin 2)
- DTX3 (deltex E3 ubiquitin ligase 3)
- GSK3B (glycogen synthase kinase 3 beta)
- RBPJL (recombination signal binding protein for immunoglobulin kappa J region like)
- MYOC (myocilin)
- DTX3L (deltex E3 ubiquitin ligase 3L)
- DTX1 (deltex E3 ubiquitin ligase 1)
- MAML1 (mastermind like transcriptional coactivator 1)
- DVL2 (dishevelled segment polarity protein 2)
